# Atf4 (activating transcription factor 4)

Organism: Mus musculus
Source: UniBind robust binding sites
Method: ChIP-seq peaks with a well-placed motif match, within 1000 bases of a transcription start site; from most of the collection's experiments

Genes with a site, most supported first (2144):
Gm37329, Snord87, Snhg6, Gm29273, Sulf1, Gm26273, Gm36947, Gm38342, Ube2w, Efhc1, Lmbrd1, Ptp4a1, Alyreffm3, Gm9458, ENSMUSG00000086727, Arid5a, Cnnm4, Ankrd23, ENSMUSG00000077939, Actr1b, Gm38115, Eif5b, Txndc9, Snord89, Il1r1,
Slc67a2, ENSMUSG00000099576, Wdr75, Gm8357, Akap19, Hspd1, Hspe1, Rftn2, ENSMUSG00000097649, Maip1, Tyw5, ENSMUSG00000088353, Ppil3, Nif3l1, Orc2, Gm15834, Sumo1, Klf7, ENSMUSG00000100437, Abca12, Fn1, Apol7d, ENSMUSG00000099707, ENSMUSG00000093956, ENSMUSG00000093843,
Xrcc5, Tmbim1, Ctdsp1, Asic4, Rhbdd1, Slc16a14, Cab39, Atg16l1, Gm15373, Ugt1a6a, Hjurp, Sh3bp4, Col6a3, Scly, Gm17090, Or6b2, Ankmy1, Capn10, Stk25, Dtymk, Gin1, Pam, Relch, Pign, Zcchc2,
Gm7160, ENSMUSG00000100247, Serpinb10, Rnu4atac, ENSMUSG00000107722, Gli2, Gm29456, Celrr, Slc35f5, Nckap5, Ikbke, Elk4, Ppp1r15b, Gm26616, Cyb5r1, Klhl12, Gm37935, Lmod1, Gm15850, Gm26936, Gm5833, Gm43544, Cfh, Kcnt2, Niban1,
Edem3, 2810414N06Rik, Gm38009, Xpr1, Axdnd1, Tor3a, Tnr, 4930562F07Rik, Mrps14, Gm36975, Rabgap1l, Gm37809, Prdx6, Tnfsf18, Gm37638, Suco, Gm16587, Slc19a2, ENSMUSG00000103383, ENSMUSG00000103242, ENSMUSG00000104194, Gm37982, Ddr2, Atf6, Fcrlb,
Fcgr2b, Tomm40l, Ndufs2, ENSMUSG00000094668, Igsf8, Slamf9, ENSMUSG00000088813, Aim2, Or6k4, Zbtb18, Gm26801, Cdc42bpa, Parp1, Tmem63a, Gm37406, ENSMUSG00000089429, Gm37542, Disp1, Gm37986, Hhipl2, Eprs1, Gm37134, Rrp15, ENSMUSG00000097784, Spata17,
Kcnk2, ENSMUSG00000104507, Gm38188, Atf3, D730003I15Rik, Gm37074, Ppp2r5a, ENSMUSG00000094131, A330023F24Rik, Iyd, Mthfd1l, Nup43, Gm48697, Utrn, Ltv1, Aig1, Gm37299, Gm47703, Cited2, Ahi1, Hbs1l, ENSMUSG00000112405, Gm29323, Mir7663, Gm40614,
Enpp3, Gm36908, Gm48215, Ncoa7, Gm47845, Calhm6, ENSMUSG00000111876, Tspyl4, Gm26564, Fyn, Mfsd4b3-ps, Gtf3c6, ENSMUSG00000065870, Snord3a, Mettl24, Mical1, Sesn1, Snx3, Gm48061, Gm5950, Prep, Cep85l, Tbc1d32, Chst3, Srgn,
Gm26479, Hnrnph3, Pbld2, ENSMUSG00000112411, Reep3, Ado, 4930543I11Rik, Arid5b, Tfam, Ipmk, Zwint, Gm48158, Gstt1, Mmp11, Chchd10, Slc19a1, Col18a1, Pfkl, Dnmt3l, ENSMUSG00000112623, Syde1, ENSMUSG00000112021, Tpgs1, Gpx4, Tcf3,
Csnk1g2, Tmprss9, Gng7, Apba3, Mrpl54, Cactin, Glt8d2, Aldh1l2, Gm5425, Bpifc, ENSMUSG00000054027, Gm48195, Arl1, Gm4925, Bltp3b, Anks1b, Gm47081, Rmst, Gm32468, Cdk17, Plxnc1, ENSMUSG00000094523, Btg1, ENSMUSG00000080347, Gm8633,
Kitl, ENSMUSG00000112069, Tmtc2, Gm15663, Ppfia2, Acss3, Gm23698, Csrp2, Gm20758, Atxn7l3b, ENSMUSG00000097185, Frs2, Rap1b, Llph, ENSMUSG00000093030, Xpot, Gm35865, Sros1, Gm47726, Gm30539, Avil, Tspan31, A730063M14Rik, Arhgef25, Dctn2,
Mbd6, Ddit3, ENSMUSG00000092384, LOC139637967, Mars1, Shmt2, Ptges3, Il23a, Gm23241, Cnpy2, Cs, Esyt1, Gm29585, Rpl41, Mmp19, Bloc1s1, Limk2, Gm11951, Morc2a, Tug1, Lif, Zmat5, Uqcr10, Xbp1, Aebp1,
Gck, H2az2, Grb10, ENSMUSG00000076337, Fbxo48, Eldr, Gm12016, Gm12022, Rab1a, Slc1a4, Commd1, Ahsa2, 1700030C12Rik, Gm47279, Fancl, Vrk2, Prorsd1, ENSMUSG00000085165, Gm12092, Eml6, ENSMUSG00000087474, Stc2, Gm12108, Gm12111, Slu7,
Pwwp2a, Adra1b, Ifi47, ENSMUSG00000082116, Mgat4b, Hnrnph1, Zfp354b, Trappc2b, Hspa4, Uqcrq, ENSMUSG00000081098, Larp1, Cnot8, Sh3bp5l, Zfp672, Gm12258, Rnf187, Mir6921, Natd1, Aldh3a2, Gm45605, Prpsap2, Ulk2, Gm12273, ENSMUSG00000083212,
Snord49b, Snord49a, 2410006H16Rik, Ndel1, Per1, Cntrob, Trappc1, Kdm6b, Shbg, Polr2a, Dhx33, ENSMUSG00000084599, Dph1, Serpinf1, Gm12336, Mir3971, Gm12732, ENSMUSG00000064540, ENSMUSG00000065676, Snord4a, Rab34, Spag5, Ccnq, Nos2, Myo1d,
Gm17268, Unc45bos, Slfn5os, Gm48467, Ap2b1, Taf15, Gm11429, Or4d2, Scpep1, Pctp, Kat7, Gm11520, B4galnt2, Snf8, Atp5mc1, Gm22423, Hoxb9, Nfe2l1, Cdk5rap3, D030028A08Rik, Osbpl7, Gm11574, Psmb3, Cwc25, Rpl23,
B230217C12Rik, Fbxo47, Gm11630, Pgap3, Ormdl3, Igfbp4, Gm11939, Krtap3-1, Eif1, Dhx58, Plekhh3, Becn1, Psme3, Hdac5, Mir8101, Slc25a39, Plcd3, Acbd4, Hexim2, Mrc2, Tanc2, Taco1, ENSMUSG00000085255, Ccdc47, Ddx42,
Polg2, 1810010H24Rik, Gm11714, Abca8b, Kcnj16, Sox9, Rpl38, Btbd17, Nat9, Fdxr, Septin9, Tmc6, Cyth1, Usp36, Lgals3bp, Mir1932, Ppp1r27, Mcrip1, Pycr1, Qtgal, Rab10os, Rab10, Kif3c, Dtnb, ENSMUSG00000077830,
2900045O20Rik, Sf3b6, Laptm4a, Gm48791, 9530020I12Rik, Trib2, ENSMUSG00000097580, Iah1, Cys1, Id2, Adi1, Dus4l, Cog5, Hbp1, Gm18726, Polr1f, ENSMUSG00000113933, Dnajb9, Mir5627, Pnpla8, Gm47096, 1810007C17Rik, Gm48779, G2e3, ENSMUSG00000111959,
Heatr5a, Npas3, Mipol1, Prps1l3, Gemin2, Pnn, Mia2, Fancm, Gm47870, Sos2, ENSMUSG00000112950, Daam1, Dhrs7, Hif1a, Gm39473, Zbtb25, Zbtb1, Rad51b, Zfyve26, Zfp36l1, ENSMUSG00000112545, Gm47767, Sipa1l1, ENSMUSG00000113881, Acot2,
Mideas, Gm17193, Fcf1, Arel1, Gm46369, ENSMUSG00000113940, Jdp2, Gm47863, Flvcr2, Ift43, Gm6566, Gm18615, Gm18631, ENSMUSG00000094635, Gm18504, Zc3h14, Gm47132, Fbln5, Btbd7, Otub2, Ifi27, Ppp4r4, Serpina11, Serpina3c, Serpina3g,
Serpina3h, Serpina3i, Serpina3n, Gm47650, Bdkrb2, Vrk1, Wars1, Wdr25, ENSMUSG00000113478, ENSMUSG00000097081, Gm15996, ENSMUSG00000096694, Esyt2, Gm48079, ENSMUSG00000101814, Itgb8, Akr1c18, ENSMUSG00000094772, ENSMUSG00000053499, Gtpbp4, Gm47826, Lgals8, Tbce, Gm48017, AW209491,
B230303A05Rik, Stard3nl, Gm42683, Elmo1, H3c11, Zfp184, Gm11280, ENSMUSG00000104750, H2bc8, H2ac8, ENSMUSG00000104771, Prl2a1, Gm11369, Serpinb9b, Nqo2, 4930447K03Rik, Gm48694, Cdyl, Gm48707, Txndc5, Gcnt2, ENSMUSG00000114662, Smim13, Nup153, Iars1,
Gm37872, Ror2, Sfxn1, Higd2a, Nop16, Txndc15, Gm47269, Isca1, ENSMUSG00000089875, Gm3325, ENSMUSG00000089854, Cdc14b, 1810034E14Rik, Prxl2c, Ctsl, Cdk20, ENSMUSG00000113696, ENSMUSG00000110393, Ptdss1, Mterf3, Gm28557, Zfp458, Zfp58, Zfp729b, Zfp729a,
ENSMUSG00000114923, Zfp493, Ice1, ENSMUSG00000113909, Gm36607, Cast, Mctp1, Arb2a, Nr2f1os, 9330111N05Rik, Gm4211, Gm49375, Adgrv1, Mef2c, Gm8447, Cmya5, ENSMUSG00000093106, Lhfpl2, Zbed3, Tnpo1, Map1b, Gm26559, 4933416M06Rik, Mast4, Gm47851,
Adamts6, Smim15, Pde4d, Gpbp1, Gm48876, ENSMUSG00000088814, Gm47336, 1700074H08Rik, Zbtb35, Acox2, Cdhr18, Ngly1, Oxsm, Thrb, Rtraf, Samd8, Gm47601, Gm47907, Gm26660, ENSMUSG00000077081, Appl1, Lrtm1, Pbrm1, Gnl3, Nisch,
Ankrd28, Dph3, Oxnad1, Ncoa4, A630023A22Rik, Gm49202, Ghitm, Gm17173, Gm21010, Gnpnat1, Gm15222, Gm48933, Gm48939, Samd4, ENSMUSG00000115100, Rnase10, Ear-ps1, Rnase2a, Gm16617, Slc7a7, Prmt5, Mir6948, Acin1, 1700123O20Rik, Homez,
ENSMUSG00000100162, Ap1g2, Gm8894, Pck2, Tinf2, Gm49067, Zmym2, Gjb2, Gm23593, ENSMUSG00000114720, ENSMUSG00000114948, Tnfrsf19, Dleu2, ENSMUSG00000102151, Fdft1, Fam167a, Dpysl2, Gm5464, Mir6539, Stc1, ENSMUSG00000114833, Mir6950, Gm16549, Fndc3a, Gm49164,
Gm30246, Dnajc15, Sugt1, Gm23926, Dis3, Commd6, Gm34589, Ndfip2, Spry2, Mbnl2, Gm2150, Osmr, Tars1, ENSMUSG00000115441, Cdh10, ENSMUSG00000084873, Marchf6, Gm22208, Gm49195, Ncald, Ubr5, Gm49312, Azin1, 2310043O21Rik, Lrp12,
Gm49438, Emc2, Gm10373, Eny2, Nudcd1, Trps1, Mir1907, Tnfrsf11b, Ccn3, Enpp2, Gm49257, Mtbp, Mrpl13, 9130401M01Rik, Lratd2, ENSMUSG00000097493, Gm37947, ENSMUSG00000101167, Slc45a4, Plec, Lrrc14, Recql4, Zfp251, Zfp647, Txn2,
Eif3d, Gm26329, ENSMUSG00000097085, Micall1, Maff, ENSMUSG00000080527, Tef, Gm17597, Xrcc6, Desi1, Srebf2, Pacsin2, Ttll1, ENSMUSG00000089680, Dennd6b, Adm2, Shank3, Alg10, Mir7648, Abcd2, Yaf2, Gm49173, Slc38a1, Slc38a2, Gm38144,
Slc38a4, Prkag1, Rhebl1, Gm49449, Tuba1c, Bcdin3d, Cox14, Gm16537, Lima1, Gm49494, Krt80, Mir1941, Tns2, Soat2, Myg1, Nfe2, Gpr84, Tfap4, Dnaja3, Cdip1, Litaf, Rsl1d1, 2610020C07Rik, Cpped1, Cebpd,
Gm49595, Gm24927, Lztr1, Yeats2, Cyp2ab1, Abcf3, Gm15760, Gm49607, 9230117E06Rik, Fetub, Gm8130, Eif4a2, ENSMUSG00000088862, Bcl6, Gm37419, Gm4521, Ostn, Atp13a3, ENSMUSG00000116617, Tnk2, Itgb5, ENSMUSG00000086324, Cox17, ENSMUSG00000095464, Tmem39a,
Naa50, Boc, Ccdc80, Plcxd2, Nfkbiz, Filip1l, Arl13b, Gm49621, Htr1f, Gm9584, Pou1f1, Chmp2b, Gbe1, Gm18550, Gm49660, Nrip1, Mir99ahg, D16Ertd472e, Gm49555, Gm2349, Gm49226, Cct8, B130034C11Rik, Ifngr2, Cryzl1,
Dop1b, ENSMUSG00000085329, Mx2, Zbtb21, Gm49221, Synj2, ENSMUSG00000023809, Sft2d1, 4930506C21Rik, Gm49987, Acat3, Riok2, Gm53028, Ppp2r1a, Gm49761, Vmn1r236, Zfp53, Zfp760, Zfp945, Elob, Zfp598, Clcn7, Uqcc4, ENSMUSG00000117577, Metrn,
Mettl26, Rab40c, Gm16278, Luc7l, Ergic1, Kifc5b, Gm50316, Lemd2, Pi16, Zfand3, Gm50226, Btbd9, Brd4, Gm26549, Akap8l, Cyp4f41-ps, Zfp472, H2-T13, ENSMUSG00000089849, Runx2, Vegfa, Polh, Xpo5, Lrrc73, ENSMUSG00000117269,
Mea1, Klhdc3, Bicral, Tbcc, Ubr2, Rab5a, Sh3gl1, 4930583I09Rik, Ralbp1, Gm49871, Arhgap28, Myl12a, Gm49909, Smchd1, Ypel5, Gm25406, Rasgrp3, Galm, Srsf7, Ttc39d, Pkdcc, Cox7a2l, Plekhh2, Prepl, Camkmt,
Gm30794, ENSMUSG00000117414, 4933400B14Rik, Cul2, Kif5b, ENSMUSG00000117652, Gm7527, Thoc1, Mir187, Gm50265, Srp19, Fam13b, Egr1, Etf1, Gm22200, Hspa9, Sil1, Gm50149, Spata24, Gm50318, Slc35a4, Apbb3, Tmco6, Ndufa2, Ik,
Spry4, ENSMUSG00000118257, Arhgap26, Kctd16, ENSMUSG00000117674, Lars1, Fem1c, Tnfaip8, 1700034E13Rik, Cep120, Gm33732, Gm22597, Gm24514, Prrc1, Smim3, Synpo, Cd74, Camk2a, Pdgfrb, Sh3tc2, Gm50104, Nars1, Nedd4l, Mppe1, Spire1,
Rnmt, Mims1, Mc5r, Mc2r, 4930503L19Rik, Stard6, Gm23301, Gm26202, Gm26014, F830208F22Rik, Slc14a1, Nfatc1, Zfp516, Ptgr3, Cyb5a, Chka, Ndufs8, 2010003K11Rik, Gm50372, Rbm4, Mrpl11, Snx32, Ltbp3, Dpf2, Gm42067,
Mrpl49, Fau, Cdca5, Zfpl1, Rasgrp2, Prdx5, Esrra, Slc3a2, Nxf1, Hnrnpul2, Ttc9c, Bscl2, Gng3, Gm50345, Gm50268, Vps37c, A430093F15Rik, Ms4a6d, Gm22272, Pfpl, Dtx4, ENSMUSG00000086213, Psat1, Gm50276, ENSMUSG00000118270,
Gda, 2410080I02Rik, Zng1, Dmrt1, Gm50378, Vldlr, Spata6l, Jak2, ENSMUSG00000117964, A930007I19Rik, ENSMUSG00000114443, Fas, Ankrd1, Ppp1r3c, Aldh18a1, Frat2, Got1, BC037704, Chuk, Pdzd7, Elovl3, Sh3pxd2a, Slk, Sorcs1, Add3,
Mxi1, Gm16298, Gm50273, Ccdc186, Fhip2a, B230217O12Rik, Trub1, Gm50440, Gm19956, Sfxn4, Rpp38, Cdnf, Msantd7, Hspa14, Sephs1, Phyh, Usp6nl, Gata3, Itih2, Gm37851, ENSMUSG00000102329, Rbm17, Stam, Stamos, ENSMUSG00000104106,
Plxdc2, Skida1, Mllt10, Etl4, Ehmt1, Anapc2, Ssna1, Inpp5e, Sec16a, 0610009E02Rik, Surf6, Brd3os, Ntng2, 6530402F18Rik, Set, Kyat1, Lrrc8a, ENSMUSG00000100747, Phyhd1, Nup188, Dolk, Fibcd1, Gm13441, Ciz1, Lcn2,
Gm37169, Sh2d3c, Tor2a, B3galt9, Psmd5, Ttll11, ENSMUSG00000085357, 1700057H21Rik, Tnfaip6, Rif1, Nr4a2, Gm13571, Gm13577, Galnt3, Gm28638, Dhrs9, Bbs5, Pdk1, ENSMUSG00000088302, Cdca7, Wipf1, Zfp385b, Gm13686, Calcrl, Clp1,
Fnbp4, Phf21a, Cry2, Alkbh3os1, Gm10800, Nat10, Caprin1, Arl14ep, Fibin, Fmn1, Arhgap11a, Zfp770, Gm13973, Gm28493, 3110099E03Rik, Knl1, Gm14137, Vps18, Chac1, Ino80, Zfp106, Tmem62, ENSMUSG00000105465, Slc30a4, Bloc1s6,
Bloc1s6os, Mertk, Ttl, Gm25703, Mrps26, 4930473A02Rik, Ap5s1, Rnf24, Adra1d, Gm39938, Gm14052, Cds2, Crls1, Gm14104, Plcb1, Btbd3, Tasp1, ENSMUSG00000081450, Gm14092, Xrn2, Gzf1, Apmap, Fam110a, Trib3, Tpx2,
Sun5, Chmp4b, Eif2s2, Ahcy, ENSMUSG00000109877, Trpc4ap, Rbm39, Gm14224, Dlgap4, 4930405A21Rik, Ralgapb, Ppp1r16b, Serinc3, 0610039K10Rik, Pkig, Ywhab, Sys1, Slc35h1, Gm14268, Kcnb1, 1110018N20Rik, Gm11475, Cass4, Pkia, Zbtb10,
Snx16, Gm30667, ENSMUSG00000102699, Mtfr1, Cp, Mannr, Gm37024, Gpr160, Skil, Acad9, ENSMUSG00000083388, Gm29741, Slc7a11, Gm38357, Elf2, Rab33b, Gm38160, ENSMUSG00000104166, Gm37261, Gm43804, Alg5, Smad9, Wwtr1, Gm43730, Siah2,
4930593A02Rik, ENSMUSG00000036381, Vmn2r3, 4931440P22Rik, Lekr1, Ccnl1, Gm37305, Ptx3, Ppm1l, Nmd3, Rapgef2, Gm42476, ENSMUSG00000103695, Map9, Tlr2, Tmem154, Gm38313, Btf3-ps12, Lmna, Arhgef2, ENSMUSG00000093390, Entrep3, ENSMUSG00000086718, Gba1, Krtcap2,
Zbtb7b, Flad1, Pbxip1, Adar, Il6ra, Gm42809, Hax1, Gm19710, Npr1, Chtop, S100a13, S100a1, ENSMUSG00000105819, Pglyrp4, Them4, Zfp687, ENSMUSG00000085956, Psmd4, Pip5k1a, Lysmd1, Scnm1, Prune1, Mindy1, Setdb1, Ensa,
Adamtsl4, Mrps21, C920021L13Rik, Ciart, Bola1, H4c14, Gm38227, Gm42743, Gm20628, H2bc18, Chd1l, Gm43075, Pde4dip, Phgdh, Hsd3b1, Gm12490, Csde1, Trim33, ENSMUSG00000084653, Dennd2d, 2010016I18Rik, Cept1, Lrif1, Or11i1, Cyb561d1,
Sars1, Cfap276, Aknad1, Eeig2, Amy1, Dph5, A930005H10Rik, Cnn3, Gm42928, Gm42929, Mettl14, Prss12, Snora24, ENSMUSG00000104960, Camk2d, Gm43009, Gm42970, Ank2, Pitx2, Mcub, ENSMUSG00000104787, Ints12, Gstcd, ENSMUSG00000104530, 4930539C22Rik,
ENSMUSG00000097031, Mttp, Trmt10a, Adh7, Adh5, Lmo4, Rpl9-ps8, Sh3glb1, Bcl10, Ssx2ip, Spata1, Gng5, ENSMUSG00000103099, Ptgfr, Gm43618, Gm31739, ENSMUSG00000105698, AI115009, Zranb2, ENSMUSG00000105834, Gm43314, Lrrc7, Sdcbp, Gm11795, Triqk,
Osgin2, ENSMUSG00000083572, Rmdn1, Wwp1, Manea, Gm11903, ENSMUSG00000081985, Bach2os, Mdn1, ENSMUSG00000084119, Ubap2, Unc13b, Ccdc107, Rmrp, Hint2, Glipr2, Gne, Zbtb5, 1700055D18Rik, Shb, Ncbp1, Anp32b, Msantd3, Fktn, Gm25687,
ENSMUSG00000085020, ENSMUSG00000082613, Pakap, Gng10, Slc31a1, Fkbp15, Rgs3, Tmem268, Tnfsf8, Trim32, Gm11228, C630043F03Rik, Dmac1, Nfib, Ttc39b, Psip1, Haus6, Plin2, Mllt3, Gm12631, Gm12609, Gm12610, Elavl2, ENSMUSG00000081987, Gm12697,
0610025J13Rik, Pde4b, Slc35d1, Gm12726, Zyg11b, Coa7, Tut4, Zfyve9, Btf3l4, Txndc12, 8030443G20Rik, Nrdc, Osbpl9, Eps15, Rnf11, Faf1, Mknk1, Nsun4, Mutyh, Toe1, Plk3, Slc6a9, Kdm4a, Hyi, Foxj3,
Trit1, Inpp5b, Mir698, Stk40, Thrap3, AU040320, Ncdn, Gm12978, Sesn2, Gm12981, Eya3, Ppp1r8, Wdtc1, Gpatch3, Gpn2, Pigv, Hmgn2, Extl1, Stmn1, Syf2, ENSMUSG00000087270, Zfp46, Cdc42, Pla2g2e, Ubr4,
Tas1r2, Arhgef10l, Rcc2, Crocc, Fbxo42, Gm42346, Mthfr, Clcn6, Acot7, ENSMUSG00000098385, Mib2, Tmem240, 1500002C15Rik, Cyp51, ENSMUSG00000105864, Sri, Gm15730, Sema3a, Ptpn12, Lrrc17, ENSMUSG00000073152, ENSMUSG00000105029, Abcf2, Nub1, Il6,
ENSMUSG00000101678, Gtf3c2, Eif2b4, Snx17, Ift172, Gm10463, Uvssa, Nop14, Grk4, D5Ertd579e, Bloc1s4, Gm43701, Wfs1, C1qtnf7, ENSMUSG00000087290, ENSMUSG00000104342, Lcorl, Gm42461, Dhx15, 9230114K14Rik, Tbc1d19, Dthd1, Tbc1d1, Lias, Rpl9,
ENSMUSG00000082420, Gm15948, Gm24524, Dck, Mkrn1-ps1, Cox18, Mthfd2l, Gm19619, Rchy1, Thap6, U90926, Sdad1, Art3, Septin11, Gm43173, 2010109A12Rik, Ccni, Anxa3, Abraxas1, Gm43514, Gpat3, ENSMUSG00000087611, ENSMUSG00000088474, Aff1, Hsd17b13,
Pkd2, 1700028K03Rik, ENSMUSG00000093663, Zfp605, Chek2, Hscb, Pitpnb, ENSMUSG00000099219, Gm27680, ENSMUSG00000106191, Gm9936, 2210016L21Rik, Cabp1, Coq5, Gm14508, Rasal1, Naa25, Mapkapk5, Adam1a, Gm42878, Sh2b3, P2rx4, Rhof, Gm38102, Denr,
Ogfod2, ENSMUSG00000085433, Ran, Septin14, Psph, Chchd2l2, Gusb, Mir3965, Mettl27, 9030607J07Rik, Abhd11, Baz1b, Por, Gm16061, Ywhag, Orai2, Sh2b2, Cux1, 4933404O12Rik, Vgf, Trim56, Epo, Gnb2, ENSMUSG00000090873, Pdgfa,
6330403L08Rik, Mad1l1, Nudt1, Wipi2, Zdhhc4, ENSMUSG00000089889, Kdelr2, Gm20635, ENSMUSG00000097287, Tecpr1, Gm43267, Pdap1, Bud31, Cdk8, 4930573C15Rik, Pan3, Slc7a1, Medag, Pon2, Gm27190, ENSMUSG00000099178, Tac1, Asns, ENSMUSG00000088118, Tmem106b,
1700016P04Rik, Gpr85, ENSMUSG00000093317, Mdfic, St7, ENSMUSG00000098567, ENSMUSG00000098767, ENSMUSG00000098874, Lmod2, Klhdc10, Tmem209, Ssmem1, Lncpint, 2210408F21Rik, Gm43168, Slc35b4, Akr1b1, Akr1b7, Gm43748, Nup205, Trim24, Ubn2, Gm42962, Tmem178b, Tas2r137,
Try5, Zyx, Or2f1, ENSMUSG00000087766, Gm44141, Rny1, Lrrc61, Repin1, Gm44965, Gimap5, Aoc1l1, Cycs, 5430402O13Rik, Gm6559, Hoxa1, Hotairm1, ENSMUSG00000098537, Creb5, Znrf2, Gars1, Herc6, Tigd2, Smarcad1, Immt, Gm44771,
Sh2d6, Gm45053, Pole4, Mthfd2, Gm43890, ENSMUSG00000072950, Tprkb, Nat8f1, Snrpg, Tia1, ENSMUSG00000101655, 1600020E01Rik, Nfu1, Rab7, Rpn1, Klf15, Slc41a3, ENSMUSG00000097693, 1810044D09Rik, Gm44629, Ccdc174, Gm44712, Prickle2, Foxp1, Oxtr,
Camk1, Gm43963, Atg7, Rpl32, Snora7a, Mbd4, Ift122, H1f8, Tmcc1, ENSMUSG00000118520, Wnt5b, Gm44260, Gm16557, Apobec1, Grcc10, Rnu7, Ltbr, Tnfrsf1a, 9330179D12Rik, Ccnd2, ENSMUSG00000056771, Gm4691, Gm44009, Clec2d, Gm44243,
Klra2, Ybx3, ENSMUSG00000107602, Smim10l1, Gm17089, Bcl2l14, Lockd, Gprc5a, H2aj, ENSMUSG00000105415, Pde6h, Slco1a5, Gm31108, Sinhcaf, ENSMUSG00000085355, Ppp1r12c, Zfp784, Epn1, Zfp329, Ccdc9, Slc1a5, Irf2bp1, Sympk, Foxa3, Vasp,
Fosb, Clptm1, Tomm40, Vmn1r183, ENSMUSG00000108360, Zfp428, Gsk3a, B9d2, Akt2, Zfp940, Gm26554, Zfp420, Zfp568, Zfp382, Zfp146, Gm5113, Psenen, U2af1l4, Gm49396, Tmem147, Tmem147os, Ffar2, Kctd15, Cebpg, ENSMUSG00000108333,
Klk1b7-ps, Gm18905, Josd2, Gm18256, Akt1s1, Tbc1d17, Mir707, Rpl13a, Kcna7, Gys1, Ruvbl2, Plekha4, Ppp1r15a, Fgf21, Sphk2, Rpl18, Tmem143, Syngr4, ENSMUSG00000110060, Saa3, Gm45628, Mir7056, Gm14377, Gas2, ENSMUSG00000088722,
ENSMUSG00000095292, ENSMUSG00000096189, ENSMUSG00000093170, Mir344b, Mir344, E030018B13Rik, Mphosph10, Mcee, Tjp1, 1810008I18Rik, Lins1, ENSMUSG00000108846, Gm44668, ENSMUSG00000109021, A730056A06Rik, Chd2, ENSMUSG00000108788, ENSMUSG00000052629, Isg20, Pex11a, Wdr93, Ngrn, Hddc3, Nmb, Stard5,
Gm16638, Gm45838, Abhd17c, ENSMUSG00000097016, ENSMUSG00000092071, Gm45223, Gm45222, Crebzf, Tmem126a, Gm45131, Tenm4, Gm15413, Gm15416, Nars2, C230038L03Rik, Dgat2, Gm18943, Fam168a, ENSMUSG00000110195, Clpb, Or52m1, Cyb5r2, Trim66, Ascl3, Tmem41b,
Swap70, ENSMUSG00000099803, Sox6, Rps13, Gm44777, Syt17, Ccp110, Thumpd1, Pdzd9, ENSMUSG00000108935, ENSMUSG00000053358, Gga2, Il21r, Spns1, Atxn2l, Eif3c, Nupr1, Ypel3, ENSMUSG00000055323, Gm57854, Cd2bp2, Prr14, ENSMUSG00000099579, Kat8, Cox6a2,
Zfp696, Tacc2, Plekha1, ENSMUSG00000086108, Hmx3, Abraxas2, Mgmt, Lrrc27, Stk32c, Gm45328, Echs1, Bet1l, Ric8a, Ifitm3, Ifitm6, Rnh1, Ap2a2, Kcnq1ot1, Cars1, ENSMUSG00000086828, Gm16180, Pex11g, Retn, Map2k7, Gm49320,
Tgfbr3l, ENSMUSG00000087876, Gm7461, Gm6410, Gm45073, ENSMUSG00000106670, BB014433, Adam9, Tm2d2, Kcnu1, Brf2, Eif4ebp1, Saraf, ENSMUSG00000110367, 5430403N17Rik, AI429214, Fgf20, Micu3, Mir7666, Adam24, Mtus1, ENSMUSG00000085672, Cfap97, Gm45693, Gm45245,
Cenpu, Irf2, Gm16675, Hmgb2, Clcn3, Nek1, Palld, Gm24580, Msmo1, Lzts1, Ndufa13, Tssk6, Pik3r2, Zfp617, Nwd1, Large1, Hmox1, Smad1, Elmod2, ENSMUSG00000082136, Tecr, Adgrl1, Mri1, Nfix, Rad23a,
Calr, Dhps, ENSMUSG00000084895, Mylk3, Gpt2, Rpgrip1l, Fto, Gm45332, Crnde, Nudt21, Ogfod1, Mt2, Nup93, Gm15889, Herpud1, Gm15890, ENSMUSG00000088331, Gm45422, ENSMUSG00000110630, E2f4, Pard6a, Acd, Enkd1, 4933405L10Rik, Slc12a4,
Dus2, Ddx28, ENSMUSG00000054069, Terf2, Mir7075, Wwp2, Ist1, Phlpp2, Gm17344, Aars1, Bcar1, 4933408N05Rik, Cmc2, Cenpn, 1700030J22Rik, Usp10, ENSMUSG00000092329, Gse1, ENSMUSG00000097812, Mvd, Snai3, Rnf166, Ctu2, Ankrd11, Spire2,
Tcf25, Tubb3, Ccsap, Nup133, Gm45890, Gm45746, Gm32856, Gm11168, Gm10719, Mir101c, Cwf19l2, Casp4, Gm21089, Mmp27, Cep126, ENSMUSG00000111540, Gm18789, Mrpl4, Kank2, Angptl8, Dpy19l1, Gm47772, Gm48330, Acad8, Thyn1,
Adamts15, Zbtb44, ENSMUSG00000111673, Gm18820, Gm47481, Kcnj1, Gm47775, Ddx25, Pus3, Chek1, Ccdc15, Ubash3b, Mir100hg, Gm35835, ENSMUSG00000111511, Gm36435, Gm30373, Usp2, Hinfp, Hmbs, Cxcr5, Pcsk7, Rnf214, Pafah1b2, Rexo2,
Nnmt, Sdhd, Timm8b, Fdxacb1, Cfap68, Btg4, Gm47828, Cul5, Gm16124, Dnaja4, Ireb2, ENSMUSG00000076281, Cimap1c, Snx33, Imp3, Neil1, Cox5a, Fam219b, ENSMUSG00000097445, Clk3, Islr2, Bbs4, Gm49334, Tle3, ENSMUSG00000074256,
Itga11, Fem1b, Rab11a, Rora, Bnip2, Gm28731, Sltm, ENSMUSG00000096160, Polr2m, Cgnl1, ENSMUSG00000102971, Gm37611, Unc13c, Gm38254, Cilk1, ENSMUSG00000111423, Gm39377, Cox7a2, Gm17477, Mei4, Gm22830, Gm28229, Syncrip, ENSMUSG00000094179, ENSMUSG00000094263,
Snhg5, Gm38091, Morf4l1, Gm37477, Plscr1, Gm29395, Slc9a9, Zbtb38, Slc25a36, ENSMUSG00000098939, ENSMUSG00000102458, Hemk1, Rbm5, Mon1a, Camkv, 4930447F24Rik, Nicn1, Iho1, Gm42433, Scap, Lrrfip2, Ubp1, Trim71, Gm23889, ENSMUSG00000111564,
ENSMUSG00000088713, Exog, 4930516B21Rik, Gm47064, Gm47113, Tfe3, ENSMUSG00000082198, Mid1ip1, Gm14493, Usp9x, Gm5383, Usp11, Timp1, Uxt, A230072C01Rik, Rhox2d, Elf4, Mospd1, Rtl8c, Rtl8b, Tmem185a, Flna, Plxna3, Dkc1, Rab39b,
Gm25421, Prrg1, Snx12, Ogt, Rps12-ps1, Fgf16, Atrx, Pgk1, Gm14882, Sh3bgrl, Gm14985, Mir1298, Il13ra2, Hsd17b10, Tspyl2, Ubqln2, Mbtps2, Ap1s2, Uty
